Organism: Dictyostelium discoideum
Source: Gene Ontology annotations
Aspect: biological process
Evidence codes: IBA biological aspect of ancestor; IEA electronic annotation; ISS sequence or structural similarity

Genes annotated directly (4):
- ube2m (NEDD8-conjugating enzyme): acts upstream of or within, ISS | involved in, IBA; IEA
- ube1c (NEDD8-activating enzyme E1 catalytic subunit): acts upstream of or within, ISS | involved in, IEA; IBA
- nedd8 (ubiquitin-like protein Nedd8): acts upstream of or within, ISS | involved in, IBA
- nae1 (NEDD8-activating enzyme E1 regulatory subunit): acts upstream of or within, ISS | involved in, IEA; IBA

GO term: protein neddylation
Covalent attachment of the ubiquitin-like protein NEDD8 (RUB1) to another protein.
Identifier: GO:0045116
Synonyms: RUB1-protein conjugation
Parent terms: is a protein modification by small protein conjugation
